Transcription factor: DOF4.7 (AT4G38000) (part 1 of 2)
Species: Arabidopsis thaliana
Database: AGRIS AtRegNet

DAP-seq targets, PMID 27203113 (4977):
3BETAHSD/D1, 4CL2, 4CL5, A/N-InvD, AACT1, AAE12, AAE16, AAE3, AAP1, AAP5, AAP7, ABA4, ABCA11, ABCB11, ABCB12, ABCB15, ABCB19, ABCB22, ABCB9, ABCC1, ABCC12, ABCC3, ABCC4, ABCF1, ABCG14,
ABCG21, ABCG22, ABCG25, ABCG3, ABCG34, ABCG38, ABCI14, ABCI20, ABI1, ABI2, ABO3, ABR1, ABS2, ACA2, ACA4, ACD6, ACHT3, ACL, ACLB-1, ACO2, ACO3, ACP2, ACR4, ACR8, ACS7,
ACT11, ACT7, ACT9, ADF5, ADNT1, ADS1, ADS2, ADT4, AFP3, AGC2-1, AGD6, AGD9, AGF2, AGG3, AGL104, AGL13, AGL15, AGL17, AGL18, AGL23, AGL33, AGL34, AGL36, AGL42, AGL46,
AGL62, AGL66, AGL71, AGL79, AGL8, AGL82, AGL87, AGL90, AGL95, AGO10, AGO3, AGP10, AGP15, AGP20, AGP24, AGP25, AGP27, AGP31, AGP5, AGP7, AGP9, AGT3, AHL1, AHL19, AHL22,
AHP3, AHP4, AIF1, AIG2, AIL5, AIL6, AIL7, AILP1, AIR1, AIR3, AK-HSDH II, AL6, AL7, ALB3, ALD1, ALDH3H1, ALE1, ALE2, ALL1, ALMT9, ALPHA DOX2, ALPHA-VPE, AMY3, AN3, ANAC026,
ANL2, ANNAT2, ANNAT4, ANNAT7, ANT1, AO, AOP2, AOP3, AP2, AP4.3A, APC2, APG8A, APK, APK2B, APK3, APL, APO1, APO4, APR1, APRL6, APT3, APT4, AR791, ARABIDILLO-2, ARASP,
ARCK1, ARF10, ARF12, ARF16, ARF17, ARF19, ARF3, ARF4, ARF9, ARFB1A, ARG1, ARGAH1, ARGAH2, ARI9, ARK3, ARL2, ARP1, ARR11, ArRABA1h, AS1, AS2, ASB1, ASF1B, ASL1, ASML2,
ASPG1, AST56, AST91, ASY3, AT-HSFB2B, AT-P4H-1, AT1G01115, AT1G01320, AT1G01390, AT1G02391, AT1G02490, AT1G02600, AT1G02630, AT1G02710, AT1G02890, AT1G03040, AT1G03210, AT1G03440, AT1G03720, AT1G03730, AT1G03820, AT1G04000, AT1G04360, AT1G04430, AT1G04555,
AT1G04570, AT1G04880, AT1G04900, AT1G04990, AT1G05240, AT1G05291, AT1G05430, AT1G05520, AT1G05577, AT1G05640, AT1G05650, AT1G05950, AT1G06060, AT1G06070, AT1G06137, AT1G06148, AT1G06360, AT1G06450, AT1G06840, AT1G06880, AT1G07135, AT1G07200, AT1G07210, AT1G07220, AT1G07300,
AT1G07440, AT1G07520, AT1G07550, AT1G07650, AT1G07690, AT1G07710, AT1G07750, AT1G08050, AT1G08165, AT1G08270, AT1G08315, AT1G08760, AT1G08890, AT1G08910, AT1G08985, AT1G09040, AT1G09250, AT1G09400, AT1G09410, AT1G09460, AT1G09575, AT1G09625, AT1G09665, AT1G09812, AT1G10020,
AT1G10120, AT1G10300, AT1G10610, AT1G10690, AT1G10750, AT1G10820, AT1G11160, AT1G11185, AT1G11362, AT1G11700, AT1G11820, AT1G11915, AT1G11960, AT1G12000, AT1G12050, AT1G12100, AT1G12120, AT1G12180, AT1G12380, AT1G12423, AT1G12500, AT1G12720, AT1G12930, AT1G13195, AT1G13200,
AT1G13380, AT1G13390, AT1G13485, AT1G13570, AT1G13607, AT1G14040, AT1G14180, AT1G14330, AT1G14460, AT1G14630, AT1G14640, AT1G14686, AT1G14820, AT1G14910, AT1G14990, AT1G15190, AT1G15430, AT1G15560, AT1G15757, AT1G15760, AT1G15860, AT1G16310, AT1G16520, AT1G16680, AT1G16750,
AT1G17090, AT1G17340, AT1G17345, AT1G17390, AT1G17665, AT1G17780, AT1G18070, AT1G18090, AT1G18130, AT1G18210, AT1G18382, AT1G18470, AT1G18610, AT1G18700, AT1G18770, AT1G18950, AT1G19010, AT1G19160, AT1G19430, AT1G19600, AT1G19835, AT1G19840, AT1G19880, AT1G20240, AT1G20360,
AT1G20530, AT1G20690, AT1G20735, AT1G20910, AT1G21000, AT1G21010, AT1G21090, AT1G21140, AT1G21320, AT1G21350, AT1G21440, AT1G21490, AT1G21660, AT1G21738, AT1G21810, AT1G21830, AT1G21945, AT1G21990, AT1G22030, AT1G22060, AT1G22065, AT1G22110, AT1G22180, AT1G22190, AT1G22230,
AT1G22480, AT1G22570, AT1G22720, AT1G22730, AT1G22767, AT1G22810, AT1G23040, AT1G23074, AT1G23201, AT1G23230, AT1G23340, AT1G23440, AT1G23700, AT1G23910, AT1G23920, AT1G23990, AT1G24130, AT1G24210, AT1G24300, AT1G24320, AT1G24388, AT1G24420, AT1G25230, AT1G25240, AT1G25300,
AT1G25320, AT1G26450, AT1G26558, AT1G26590, AT1G26680, AT1G26720, AT1G26730, AT1G26790, AT1G26850, AT1G27040, AT1G27100, AT1G27190, AT1G27220, AT1G27240, AT1G27250, AT1G27570, AT1G27580, AT1G27620, AT1G27640, AT1G27660, AT1G27750, AT1G27900, AT1G28002, AT1G28007, AT1G28080,
AT1G28090, AT1G28120, AT1G28135, AT1G28190, AT1G28390, AT1G28395, AT1G28400, AT1G28630, AT1G29000, AT1G29160, AT1G29190, AT1G29290, AT1G29380, AT1G29640, AT1G29660, AT1G29850, AT1G29950, AT1G30016, AT1G30030, AT1G30070, AT1G30080, AT1G30090, AT1G30320, AT1G30340, AT1G30350,
AT1G30430, AT1G30660, AT1G30740, AT1G30820, AT1G31050, AT1G31250, AT1G31490, AT1G31540, AT1G31772, AT1G31850, AT1G31875, AT1G31910, AT1G31935, AT1G31940, AT1G31983, AT1G31990, AT1G32020, AT1G32030, AT1G32090, AT1G32110, AT1G32172, AT1G32337, AT1G32360, AT1G32390, AT1G32470,
AT1G32650, AT1G32780, AT1G32920, AT1G32928, AT1G32930, AT1G33055, AT1G33070, AT1G33080, AT1G33110, AT1G33120, AT1G33200, AT1G33250, AT1G33440, AT1G33607, AT1G33612, AT1G33700, AT1G33709, AT1G33770, AT1G33880, AT1G34250, AT1G34400, AT1G34405, AT1G34530, AT1G34740, AT1G34904,
AT1G35146, AT1G35170, AT1G35190, AT1G35200, AT1G35270, AT1G35333, AT1G35350, AT1G35480, AT1G35510, AT1G35513, AT1G35745, AT1G35780, AT1G35840, AT1G35900, AT1G35950, AT1G36010, AT1G36020, AT1G36035, AT1G36060, AT1G36070, AT1G36078, AT1G36105, AT1G36185, AT1G36190, AT1G36200,
AT1G36210, AT1G36300, AT1G36350, AT1G36406, AT1G36420, AT1G36480, AT1G36510, AT1G36650, AT1G36660, AT1G36700, AT1G36710, AT1G36730, AT1G36732, AT1G36880, AT1G36920, AT1G36922, AT1G36942, AT1G36960, AT1G36970, AT1G37113, AT1G38140, AT1G40104, AT1G41870, AT1G42310, AT1G42350,
AT1G42385, AT1G42390, AT1G42420, AT1G42440, AT1G42470, AT1G42515, AT1G42520, AT1G42570, AT1G42700, AT1G43000, AT1G43040, AT1G43145, AT1G43150, AT1G43245, AT1G43330, AT1G43610, AT1G43665, AT1G43675, AT1G43690, AT1G43715, AT1G43723, AT1G43883, AT1G43940, AT1G44020, AT1G44030,
AT1G44150, AT1G44160, AT1G44674, AT1G44760, AT1G44830, AT1G44890, AT1G44990, AT1G45010, AT1G45040, AT1G45150, AT1G45180, AT1G45207, AT1G45231, AT1G45688, AT1G46192, AT1G46552, AT1G47300, AT1G47317, AT1G47400, AT1G47405, AT1G47410, AT1G47435, AT1G47460, AT1G47480, AT1G47530,
AT1G47606, AT1G47655, AT1G47670, AT1G47690, AT1G47740, AT1G47780, AT1G47860, AT1G47900, AT1G47915, AT1G47980, AT1G48040, AT1G48080, AT1G48090, AT1G48195, AT1G48210, AT1G48330, AT1G48610, AT1G48625, AT1G48730, AT1G48745, AT1G48870, AT1G48890, AT1G49000, AT1G49050, AT1G49110,
AT1G49200, AT1G49230, AT1G49310, AT1G49370, AT1G49420, AT1G49440, AT1G49460, AT1G49470, AT1G49475, AT1G49610, AT1G49800, AT1G49850, AT1G49930, AT1G50130, AT1G50325, AT1G50570, AT1G50630, AT1G50760, AT1G50954, AT1G50970, AT1G50980, AT1G51050, AT1G51172, AT1G51175, AT1G51200,
AT1G51300, AT1G51330, AT1G51340, AT1G51355, AT1G51520, AT1G51570, AT1G51610, AT1G51790, AT1G51805, AT1G52050, AT1G52140, AT1G52190, AT1G52300, AT1G52315, AT1G52320, AT1G52350, AT1G52415, AT1G52560, AT1G52565, AT1G52600, AT1G52696, AT1G52700, AT1G52820, AT1G52825, AT1G52900,
AT1G52990, AT1G53039, AT1G53070, AT1G53282, AT1G53285, AT1G53330, AT1G53366, AT1G53370, AT1G53430, AT1G53690, AT1G53950, AT1G54020, AT1G54070, AT1G54095, AT1G54120, AT1G54200, AT1G54240, AT1G54410, AT1G54460, AT1G54575, AT1G54775, AT1G54790, AT1G54820, AT1G54860, AT1G54950,
AT1G55100, AT1G55210, AT1G55221, AT1G55360, AT1G55475, AT1G55550, AT1G55690, AT1G55700, AT1G55840, AT1G56020, AT1G56210, AT1G56220, AT1G56230, AT1G56385, AT1G56390, AT1G56400, AT1G56418, AT1G56423, AT1G56460, AT1G56500, AT1G56553, AT1G56660, AT1G56670, AT1G57610, AT1G57670,
AT1G57760, AT1G57775, AT1G57790, AT1G57850, AT1G57860, AT1G58010, AT1G58037, AT1G58110, AT1G58235, AT1G58420, AT1G58590, AT1G59453, AT1G59550, AT1G59630, AT1G59722, AT1G59780, AT1G59790, AT1G60010, AT1G60160, AT1G60590, AT1G60670, AT1G61065, AT1G61105, AT1G61180, AT1G61255,
AT1G61260, AT1G61353, AT1G61390, AT1G61600, AT1G61650, AT1G61660, AT1G61667, AT1G61740, AT1G61750, AT1G61890, AT1G62045, AT1G62050, AT1G62120, AT1G62210, AT1G62250, AT1G62305, AT1G62310, AT1G62320, AT1G62330, AT1G62421, AT1G62480, AT1G62510, AT1G62520, AT1G62766, AT1G62790,
AT1G62863, AT1G62870, AT1G62880, AT1G63080, AT1G63100, AT1G63170, AT1G63200, AT1G63220, AT1G63290, AT1G63295, AT1G63420, AT1G63430, AT1G63470, AT1G63480, AT1G63720, AT1G63850, AT1G63960, AT1G64050, AT1G64140, AT1G64142, AT1G64180, AT1G64290, AT1G64355, AT1G64450, AT1G64540,
AT1G64610, AT1G64625, AT1G64730, AT1G64870, AT1G65032, AT1G65342, AT1G65352, AT1G65750, AT1G65810, AT1G65900, AT1G65920, AT1G65940, AT1G66020, AT1G66100, AT1G66173, AT1G66210, AT1G66360, AT1G66510, AT1G66650, AT1G66720, AT1G66760, AT1G67105, AT1G67120, AT1G67160, AT1G67190,
AT1G67340, AT1G67470, AT1G67480, AT1G67720, AT1G68040, AT1G68140, AT1G68230, AT1G68250, AT1G68350, AT1G68430, AT1G68470, AT1G68490, AT1G68500, AT1G68552, AT1G68710, AT1G68810, AT1G68920, AT1G69060, AT1G69140, AT1G69170, AT1G69250, AT1G69252, AT1G69360, AT1G69420, AT1G69526,
AT1G69570, AT1G69572, AT1G69580, AT1G69760, AT1G69790, AT1G69825, AT1G69840, AT1G69860, AT1G69910, AT1G69950, AT1G69990, AT1G70020, AT1G70040, AT1G70130, AT1G70200, AT1G70220, AT1G70280, AT1G70380, AT1G70390, AT1G70400, AT1G70420, AT1G70470, AT1G70581, AT1G70780, AT1G70782,
AT1G70944, AT1G70990, AT1G71070, AT1G71110, AT1G71360, AT1G71690, AT1G71691, AT1G71695, AT1G71700, AT1G71710, AT1G71828, AT1G71866, AT1G71870, AT1G72010, AT1G72070, AT1G72140, AT1G72200, AT1G72220, AT1G72416, AT1G72800, AT1G72820, AT1G72870, AT1G73120, AT1G73130, AT1G73210,
AT1G73530, AT1G73580, AT1G73610, AT1G73660, AT1G73850, AT1G74410, AT1G74440, AT1G74458, AT1G74630, AT1G74680, AT1G74750, AT1G74940, AT1G75060, AT1G75230, AT1G75400, AT1G75460, AT1G75480, AT1G75490, AT1G75510, AT1G75530, AT1G75570, AT1G75580, AT1G75620, AT1G75730, AT1G75760,
AT1G75800, AT1G75920, AT1G75970, AT1G76190, AT1G76250, AT1G76280, AT1G76405, AT1G76590, AT1G76600, AT1G76610, AT1G76660, AT1G76800, AT1G76870, AT1G76880, AT1G76892, AT1G76954, AT1G76994, AT1G77060, AT1G77090, AT1G77290, AT1G77460, AT1G77525, AT1G77580, AT1G77610, AT1G77660,
AT1G77746, AT1G77750, AT1G77765, AT1G77830, AT1G77855, AT1G77885, AT1G77890, AT1G77910, AT1G77930, AT1G77992, AT1G78060, AT1G78095, AT1G78110, AT1G78250, AT1G78265, AT1G78450, AT1G78480, AT1G78500, AT1G78520, AT1G78820, AT1G78850, AT1G78860, AT1G78865, AT1G78890, AT1G79120,
AT1G79130, AT1G79420, AT1G79470, AT1G79570, AT1G79630, AT1G80020, AT1G80220, AT1G80520, AT1G80620, AT1G80690, AT1G80700, AT1G80810, AT1G80831, AT2G01008, AT2G01023, AT2G01050, AT2G01210, AT2G01240, AT2G01275, AT2G01410, AT2G01560, AT2G01680, AT2G01710, AT2G01818, AT2G01900,
AT2G01913, AT2G01990, AT2G02050, AT2G02103, AT2G02210, AT2G02498, AT2G02520, AT2G02550, AT2G02640, AT2G02650, AT2G02690, AT2G02700, AT2G02830, AT2G02870, AT2G02880, AT2G03240, AT2G03250, AT2G03300, AT2G03470, AT2G03490, AT2G03500, AT2G03560, AT2G03570, AT2G03580, AT2G03650,
AT2G03700, AT2G03750, AT2G03770, AT2G03810, AT2G03930, AT2G03932, AT2G03990, AT2G04020, AT2G04036, AT2G04037, AT2G04050, AT2G04070, AT2G04090, AT2G04110, AT2G04210, AT2G04250, AT2G04305, AT2G04675, AT2G04730, AT2G04770, AT2G04795, AT2G04820, AT2G04925, AT2G05050, AT2G05150,
AT2G05240, AT2G05250, AT2G05260, AT2G05294, AT2G05330, AT2G05540, AT2G05550, AT2G05560, AT2G05570, AT2G05580, AT2G05590, AT2G05600, AT2G05632, AT2G05645, AT2G05750, AT2G05760, AT2G05786, AT2G05812, AT2G05845, AT2G05910, AT2G05920, AT2G05985, AT2G06020, AT2G06370, AT2G06390,
AT2G06410, AT2G06500, AT2G06660, AT2G06770, AT2G06822, AT2G06985, AT2G07030, AT2G07270, AT2G07470, AT2G07510, AT2G07530, AT2G07580, AT2G07600, AT2G07716, AT2G07811, AT2G08986, AT2G09860, AT2G09900, AT2G09960, AT2G10300, AT2G10405, AT2G10430, AT2G10537, AT2G10550, AT2G10608,
AT2G10850, AT2G10931, AT2G10965, AT2G10975, AT2G10990, AT2G11005, AT2G11010, AT2G11030, AT2G11040, AT2G11150, AT2G11165, AT2G11200, AT2G11220, AT2G11600, AT2G11870, AT2G11880, AT2G12083, AT2G12408, AT2G12450, AT2G12557, AT2G12640, AT2G12646, AT2G12760, AT2G12770, AT2G13115,
AT2G13280, AT2G13295, AT2G13363, AT2G13380, AT2G13410, AT2G13463, AT2G13469, AT2G13590, AT2G13706, AT2G13720, AT2G13730, AT2G13760, AT2G13851, AT2G13900, AT2G13990, AT2G14070, AT2G14110, AT2G14190, AT2G14206, AT2G14270, AT2G14280, AT2G14420, AT2G14440, AT2G14500, AT2G14520,
AT2G14600, AT2G14690, AT2G14692, AT2G14700, AT2G14830, AT2G14840, AT2G14843, AT2G15010, AT2G15025, AT2G15150, AT2G15170, AT2G15270, AT2G15345, AT2G15360, AT2G15420, AT2G15440, AT2G15590, AT2G15720, AT2G15740, AT2G15800, AT2G15840, AT2G16000, AT2G16015, AT2G16050, AT2G16180,
AT2G16220, AT2G16250, AT2G16270, AT2G16340, AT2G16385, AT2G16405, AT2G16560, AT2G16575, AT2G16750, AT2G16881, AT2G16895, AT2G16990, AT2G17036, AT2G17050, AT2G17055, AT2G17060, AT2G17110, AT2G17460, AT2G17540, AT2G17610, AT2G17830, AT2G17970, AT2G17990, AT2G18070, AT2G18140,
AT2G18162, AT2G18180, AT2G18190, AT2G18193, AT2G18196, AT2G18323, AT2G18480, AT2G18490, AT2G18530, AT2G18570, AT2G18590, AT2G18630, AT2G18770, AT2G18780, AT2G18890, AT2G18910, AT2G18938, AT2G18980, AT2G19010, AT2G19060, AT2G19120, AT2G19130, AT2G19150, AT2G19160, AT2G19200,
AT2G19300, AT2G19310, AT2G19360, AT2G19420, AT2G19440, AT2G19582, AT2G19700, AT2G19802, AT2G19803, AT2G19806, AT2G19825, AT2G19930, AT2G20060, AT2G20100, AT2G20170, AT2G20298, AT2G20320, AT2G20463, AT2G20597, AT2G20618, AT2G20620, AT2G20650, AT2G20723, AT2G20724, AT2G21190,
AT2G21210, AT2G21300, AT2G21310, AT2G21655, AT2G21680, AT2G21905, AT2G22050, AT2G22180, AT2G22270, AT2G22426, AT2G22460, AT2G22482, AT2G22620, AT2G22690, AT2G22720, AT2G22730, AT2G22750, AT2G22760, AT2G22805, AT2G22930, AT2G22941, AT2G23060, AT2G23067, AT2G23360, AT2G23440,
AT2G23450, AT2G23672, AT2G23690, AT2G23700, AT2G23710, AT2G23720, AT2G23755, AT2G23790, AT2G23834, AT2G23950, AT2G23960, AT2G24060, AT2G24140, AT2G24230, AT2G24420, AT2G24440, AT2G24560, AT2G24580, AT2G24615, AT2G24617, AT2G24625, AT2G24696, AT2G24700, AT2G24810, AT2G24950,
AT2G24960, AT2G24990, AT2G25070, AT2G25220, AT2G25305, AT2G25320, AT2G25430, AT2G25480, AT2G25590, AT2G25790, AT2G25910, AT2G25920, AT2G25970, AT2G26030, AT2G26050, AT2G26520, AT2G26600, AT2G26695, AT2G26730, AT2G26940, AT2G27060, AT2G27090, AT2G27130, AT2G27140, AT2G27310,
AT2G27315, AT2G27420, AT2G27505, AT2G27650, AT2G27680, AT2G27710, AT2G27850, AT2G27870, AT2G27950, AT2G27980, AT2G28080, AT2G28120, AT2G28140, AT2G28150, AT2G28310, AT2G28315, AT2G28401, AT2G28410, AT2G28480, AT2G28507, AT2G28510, AT2G28540, AT2G28660, AT2G28690, AT2G28780,
AT2G28810, AT2G28870, AT2G29250, AT2G29260, AT2G29920, AT2G29970, AT2G29995, AT2G30060, AT2G30115, AT2G30160, AT2G30362, AT2G30380, AT2G30450, AT2G30460, AT2G30700, AT2G30780, AT2G30830, AT2G30890, AT2G30933, AT2G31080, AT2G31141, AT2G31271, AT2G31490, AT2G31820, AT2G31850,
AT2G31940, AT2G31990, AT2G32110, AT2G32240, AT2G32280, AT2G32310, AT2G32340, AT2G32487, AT2G32520, AT2G32785, AT2G32885, AT2G33160, AT2G33170, AT2G33200, AT2G33320, AT2G33360, AT2G33509, AT2G33510, AT2G34080, AT2G34110, AT2G34123, AT2G34140, AT2G34186, AT2G34190, AT2G34360,
AT2G34620, AT2G34670, AT2G35070, AT2G35155, AT2G35170, AT2G35250, AT2G35580, AT2G35613, AT2G35680, AT2G35738, AT2G35880, AT2G36090, AT2G36350, AT2G36410, AT2G36440, AT2G36570, AT2G36724, AT2G36970, AT2G37050, AT2G37100, AT2G37130, AT2G37200, AT2G37290, AT2G37362, AT2G37420,
AT2G37520, AT2G37750, AT2G37880, AT2G37950, AT2G38070, AT2G38240, AT2G38250, AT2G38510, AT2G38610, AT2G38630, AT2G38680, AT2G38800, AT2G38920, AT2G38970, AT2G38990, AT2G38995, AT2G39000, AT2G39130, AT2G39420, AT2G39710, AT2G39851, AT2G39870, AT2G40070, AT2G40081, AT2G40116,
AT2G40120, AT2G40130, AT2G40230, AT2G40240, AT2G40400, AT2G40520, AT2G40560, AT2G40620, AT2G40720, AT2G40980, AT2G40990, AT2G41130, AT2G41250, AT2G41480, AT2G41550, AT2G41590, AT2G41600, AT2G41620, AT2G41745, AT2G41790, AT2G41810, AT2G41890, AT2G41905, AT2G42030, AT2G42080,
AT2G42100, AT2G42460, AT2G42470, AT2G42970, AT2G42990, AT2G43120, AT2G43140, AT2G43230, AT2G43340, AT2G43500, AT2G43660, AT2G43740, AT2G43795, AT2G43945, AT2G44000, AT2G44070, AT2G44210, AT2G44250, AT2G44360, AT2G44670, AT2G44820, AT2G44920, AT2G44930, AT2G44940, AT2G45126,
AT2G45220, AT2G45340, AT2G45460, AT2G45540, AT2G45630, AT2G46100, AT2G46200, AT2G46580, AT2G46600, AT2G46662, AT2G46780, AT2G47020, AT2G47250, AT2G47280, AT2G47440, AT2G47560, AT2G47890, AT2G47960, AT2G48030, AT3G01310, AT3G01345, AT3G01350, AT3G01750, AT3G01961, AT3G02242,
AT3G02250, AT3G02290, AT3G02370, AT3G02480, AT3G02750, AT3G02770, AT3G02880, AT3G02910, AT3G03341, AT3G03550, AT3G03620, AT3G03726, AT3G03770, AT3G04470, AT3G04920, AT3G04960, AT3G04970, AT3G05220, AT3G05440, AT3G05540, AT3G05620, AT3G05675, AT3G05725, AT3G05858, AT3G05975,
AT3G06019, AT3G06125, AT3G06130, AT3G06330, AT3G06410, AT3G06620, AT3G06660, AT3G07260, AT3G07270, AT3G07274, AT3G07310, AT3G07500, AT3G07540, AT3G07568, AT3G07810, AT3G07870, AT3G07890, AT3G08600, AT3G08620, AT3G08660, AT3G08670, AT3G09032, AT3G09140, AT3G09160, AT3G09375,
AT3G09980, AT3G10180, AT3G10460, AT3G10585, AT3G10750, AT3G10880, AT3G10986, AT3G11230, AT3G11310, AT3G11405, AT3G11490, AT3G11500, AT3G11760, AT3G11860, AT3G11930, AT3G12040, AT3G12180, AT3G12730, AT3G12840, AT3G12880, AT3G12910, AT3G12915, AT3G12930, AT3G12950, AT3G12981,
AT3G13000, AT3G13190, AT3G13225, AT3G13275, AT3G13310, AT3G13480, AT3G13560, AT3G13650, AT3G13910, AT3G13980, AT3G14100, AT3G14172, AT3G14205, AT3G14240, AT3G14260, AT3G14360, AT3G14430, AT3G14431, AT3G14480, AT3G14710, AT3G14820, AT3G14840, AT3G14860, AT3G14870, AT3G15040,
AT3G15250, AT3G15300, AT3G15380, AT3G15430, AT3G15470, AT3G15480, AT3G15518, AT3G15530, AT3G15670, AT3G15680, AT3G15720, AT3G15800, AT3G15810, AT3G16180, AT3G16190, AT3G16210, AT3G16220, AT3G16280, AT3G16330, AT3G16530, AT3G16760, AT3G16800, AT3G17155, AT3G17261, AT3G17265,
AT3G17340, AT3G17350, AT3G17380, AT3G17560, AT3G17740, AT3G17800, AT3G17850, AT3G17940, AT3G17950, AT3G18020, AT3G18050, AT3G18280, AT3G18450, AT3G18470, AT3G18500, AT3G18535, AT3G18640, AT3G18700, AT3G18773, AT3G18777, AT3G18779, AT3G18940, AT3G19100, AT3G19274, AT3G19330,
AT3G19460, AT3G19530, AT3G19663, AT3G19680, AT3G20015, AT3G20030, AT3G20200, AT3G20260, AT3G20362, AT3G20380, AT3G20450, AT3G20610, AT3G20850, AT3G20898, AT3G20930, AT3G21080, AT3G21215, AT3G21330, AT3G21338, AT3G21360, AT3G21410, AT3G21570, AT3G21610, AT3G21690, AT3G21710,
AT3G21950, AT3G22022, AT3G22070, AT3G22100, AT3G22104, AT3G22150, AT3G22160, AT3G22240, AT3G22250, AT3G22410, AT3G22415, AT3G22530, AT3G22550, AT3G22580, AT3G22723, AT3G22810, AT3G22870, AT3G22910, AT3G22961, AT3G22968, AT3G22970, AT3G23200, AT3G23310, AT3G23530, AT3G23633,
AT3G23760, AT3G24130, AT3G24180, AT3G24210, AT3G24240, AT3G24420, AT3G24460, AT3G24490, AT3G24518, AT3G24535, AT3G24670, AT3G24700, AT3G24790, AT3G24929, AT3G25030, AT3G25090, AT3G25190, AT3G25233, AT3G25240, AT3G25290, AT3G25470, AT3G25590, AT3G25610, AT3G25660, AT3G25670,
AT3G25700, AT3G25725, AT3G25727, AT3G25750, AT3G25795, AT3G25870, AT3G25910, AT3G26020, AT3G26140, AT3G26380, AT3G26470, AT3G26511, AT3G26742, AT3G26750, AT3G26760, AT3G26800, AT3G26820, AT3G26950, AT3G27027, AT3G27090, AT3G27150, AT3G27210, AT3G27330, AT3G27410, AT3G27700,
AT3G27900, AT3G27980, AT3G28155, AT3G28243, AT3G28270, AT3G28280, AT3G28310, AT3G28330, AT3G28420, AT3G28540, AT3G28580, AT3G28600, AT3G28650, AT3G28685, AT3G28700, AT3G28705, AT3G28770, AT3G28840, AT3G28855, AT3G28918, AT3G28923, AT3G28925, AT3G29075, AT3G29105, AT3G29120,
AT3G29187, AT3G29220, AT3G29255, AT3G29260, AT3G29265, AT3G29270, AT3G29431, AT3G29440, AT3G29570, AT3G29572, AT3G29620, AT3G29633, AT3G29634, AT3G29635, AT3G29680, AT3G29690, AT3G29771, AT3G29796, AT3G29820, AT3G30170, AT3G30247, AT3G30250, AT3G30335, AT3G30345, AT3G30391,
AT3G30393, AT3G30400, AT3G30455, AT3G30456, AT3G30685, AT3G30708, AT3G30803, AT3G30839, AT3G30841, AT3G30849, AT3G31440, AT3G31450, AT3G31915, AT3G32035, AT3G32115, AT3G32130, AT3G32160, AT3G32475, AT3G32914, AT3G32925, AT3G32940, AT3G32980, AT3G33005, AT3G33055, AT3G33058,
AT3G33076, AT3G33080, AT3G33103, AT3G33172, AT3G41345, AT3G41761, AT3G41979, AT3G42130, AT3G42148, AT3G42160, AT3G42316, AT3G42390, AT3G42535, AT3G42542, AT3G42553, AT3G42570, AT3G42646, AT3G42717, AT3G42830, AT3G42940, AT3G42990, AT3G43352, AT3G43450, AT3G43490, AT3G43546,
AT3G43571, AT3G43573, AT3G43610, AT3G43623, AT3G43690, AT3G43710, AT3G43730, AT3G43832, AT3G43833, AT3G43850, AT3G43900, AT3G43980, AT3G44006, AT3G44080, AT3G44090, AT3G44091, AT3G44093, AT3G44150, AT3G44160, AT3G44171, AT3G44230, AT3G44240, AT3G44245, AT3G44274, AT3G44400,
AT3G44410, AT3G44450, AT3G44610, AT3G44640, AT3G44704, AT3G44820, AT3G44940, AT3G44950, AT3G44955, AT3G44960, AT3G44980, AT3G45070, AT3G45090, AT3G45120, AT3G45210, AT3G45230, AT3G45248, AT3G45252, AT3G45256, AT3G45285, AT3G45390, AT3G45400, AT3G45460, AT3G45480, AT3G45540,
AT3G45555, AT3G45990, AT3G46086, AT3G46110, AT3G46360, AT3G46585, AT3G46700, AT3G46904, AT3G46990, AT3G47200, AT3G47210, AT3G47280, AT3G47370, AT3G47490, AT3G47800, AT3G48180, AT3G48185, AT3G48208, AT3G48235, AT3G48344, AT3G48420, AT3G48440, AT3G48540, AT3G48980, AT3G49142,
AT3G49210, AT3G49220, AT3G49230, AT3G49307, AT3G49480, AT3G49630, AT3G49650, AT3G49710, AT3G49810, AT3G50010, AT3G50040, AT3G50180, AT3G50301, AT3G50337, AT3G50350, AT3G50610, AT3G50620, AT3G50640, AT3G50665, AT3G50720, AT3G50808, AT3G50910, AT3G50940, AT3G51057, AT3G51290,
AT3G51470, AT3G51620, AT3G51632, AT3G51720, AT3G51750, AT3G51950, AT3G52240, AT3G52250, AT3G52260, AT3G52285, AT3G52460, AT3G52480, AT3G52490, AT3G52520, AT3G52527, AT3G52900, AT3G52920, AT3G52990, AT3G53190, AT3G53550, AT3G53950, AT3G54040, AT3G54290, AT3G54390, AT3G54410,
AT3G54500, AT3G54680, AT3G54760, AT3G54780, AT3G54925, AT3G54940, AT3G55430, AT3G55470, AT3G55665, AT3G55670, AT3G55720, AT3G55735, AT3G55860, AT3G55940, AT3G56277, AT3G56390, AT3G56480, AT3G56520, AT3G56540, AT3G56570, AT3G56720, AT3G56760, AT3G56810, AT3G56870, AT3G56880,
AT3G57000, AT3G57010, AT3G57030, AT3G57120, AT3G57160, AT3G57250, AT3G57400, AT3G57500, AT3G57590, AT3G57600, AT3G57680, AT3G57800, AT3G57958, AT3G58000, AT3G58020, AT3G58030, AT3G58060, AT3G58420, AT3G58610, AT3G58630, AT3G58760, AT3G58800, AT3G58877, AT3G59068, AT3G59070,
AT3G59340, AT3G59350, AT3G59370, AT3G59440, AT3G59460, AT3G59570, AT3G59580, AT3G59590, AT3G59610, AT3G59620, AT3G59670, AT3G59750, AT3G60320, AT3G60490, AT3G61490, AT3G61660, AT3G61670, AT3G61898, AT3G61947, AT3G62010, AT3G62270, AT3G62336, AT3G62380, AT3G62460, AT3G62790,
AT3G63020, AT3G63050, AT3G63070, AT3G63240, AT3G63450, AT4G00160, AT4G00250, AT4G00530, AT4G00872, AT4G00880, AT4G00940, AT4G00960, AT4G01410, AT4G01455, AT4G01516, AT4G01575, AT4G01650, AT4G01671, AT4G01960, AT4G02090, AT4G02180, AT4G02340, AT4G02425, AT4G02480, AT4G02482,
AT4G02660, AT4G02930, AT4G02940, AT4G02950, AT4G03030, AT4G03063, AT4G03113, AT4G03376, AT4G03813, AT4G03816, AT4G03823, AT4G03920, AT4G03923, AT4G03926, AT4G04000, AT4G04200, AT4G04290, AT4G04293, AT4G04423, AT4G04460, AT4G04525, AT4G04580, AT4G04600, AT4G04601, AT4G04650,
AT4G04670, AT4G04680, AT4G04745, AT4G04750, AT4G04760, AT4G05030, AT4G05170, AT4G05510, AT4G05523, AT4G05550, AT4G05581, AT4G06474, AT4G06477, AT4G06493, AT4G06530, AT4G06533, AT4G06612, AT4G06637, AT4G06641, AT4G06676, AT4G06748, AT4G06752, AT4G07031, AT4G07390, AT4G07515,
AT4G07696, AT4G07747, AT4G07760, AT4G07786, AT4G07790, AT4G07800, AT4G07810, AT4G07825, AT4G07950, AT4G07967, AT4G07970, AT4G08025, AT4G08039, AT4G08076, AT4G08078, AT4G08151, AT4G08170, AT4G08176, AT4G08230, AT4G08280, AT4G08340, AT4G08347, AT4G08406, AT4G08430, AT4G08450,
AT4G08460, AT4G08485, AT4G08540, AT4G08570, AT4G08593, AT4G08640, AT4G08645, AT4G08691, AT4G08695, AT4G08760, AT4G08790, AT4G08820, AT4G08860, AT4G08868, AT4G08869, AT4G08875, AT4G08910, AT4G08967, AT4G08990, AT4G09070, AT4G09090, AT4G09160, AT4G09170, AT4G09360, AT4G09432,
AT4G09440, AT4G09462, AT4G09540, AT4G09587, AT4G09644, AT4G09647, AT4G09660, AT4G09700, AT4G09880, AT4G10050, AT4G10060, AT4G10150, AT4G10220, AT4G10260, AT4G10265, AT4G10270, AT4G10290, AT4G10370, AT4G10490, AT4G10500, AT4G10630, AT4G10650, AT4G10680, AT4G10695, AT4G10845
